GTPBP3-MTO1 complex
Danio rerio, Gene Ontology annotations

A protein complex consisting of GTP binding protein 3 (GTPBP3) and mitochondrial tRNA translation optimization 1 (MTO1). The complex catalyzes the formation of 5-taurinomethyluridine at wobble position U34 of mitochondrial tRNAs.

Identifier: GO:7770010
Synonyms: 5-taurinomethyluridine-tRNA synthase
Parent terms: is a transferase complex
Aspect: cellular component
Evidence codes: IBA biological aspect of ancestor

Genes annotated directly (1):
- mto1 (mitochondrial tRNA translation optimization 1): part of, IBA
